aluminum chloride
Homo sapiens, Harmonizome dataset CTD Gene-Chemical Interactions

Link: http://ctdbase.org/detail.go?type=chem&acc=C010845
Set type: chemical
Association: gene-chemical associations by manual literature curation
Measurement: association by literature curation

Genes (53):
- AR (androgen receptor)
- BAK1 (BCL2 antagonist/killer 1)
- GLUD1 (glutamate dehydrogenase 1)
- CAT (catalase)
- ALOX5 (arachidonate 5-lipoxygenase)
- ABCC2 (ATP binding cassette subfamily C member 2)
- LHB (luteinizing hormone subunit beta)
- PRL (prolactin)
- CASR (calcium sensing receptor)
- IL6 (interleukin 6)
- RAF1 (Raf-1 proto-oncogene, serine/threonine kinase)
- IGF1 (insulin like growth factor 1)
- BGLAP (bone gamma-carboxyglutamate protein)
- PTH (parathyroid hormone)
- GSR (glutathione-disulfide reductase)
- IL2 (interleukin 2)
- TF (transferrin)
- GOT1 (glutamic-oxaloacetic transaminase 1)
- DRD2 (dopamine receptor D2)
- BAX (BCL2 associated X, apoptosis regulator)
- BACE1 (beta-secretase 1)
- CREB1 (cAMP responsive element binding protein 1)
- JUN (Jun proto-oncogene, AP-1 transcription factor subunit)
- PPP1CA (protein phosphatase 1 catalytic subunit alpha)
- GPT (glutamic--pyruvic transaminase)
- GRIN1 (glutamate ionotropic receptor NMDA type subunit 1)
- DRD1 (dopamine receptor D1)
- BCL2 (BCL2 apoptosis regulator)
- EPO (erythropoietin)
- MAPK8 (mitogen-activated protein kinase 8)
- SNCA (synuclein alpha)
- ABAT (4-aminobutyrate aminotransferase)
- MAPK9 (mitogen-activated protein kinase 9)
- ATP1A2 (ATPase Na+/K+ transporting subunit alpha 2)
- APP (amyloid beta precursor protein)
- BACE2 (beta-secretase 2)
- ALPL (alkaline phosphatase, biomineralization associated)
- GRIN2B (glutamate ionotropic receptor NMDA type subunit 2B)
- CHAT (choline O-acetyltransferase)
- ATP1A3 (ATPase Na+/K+ transporting subunit alpha 3)
- GSS (glutathione synthetase)
- BDNF (brain derived neurotrophic factor)
- GAD1 (glutamate decarboxylase 1)
- ATP1A1 (ATPase Na+/K+ transporting subunit alpha 1)
- CD3G (CD3 gamma subunit of T-cell receptor complex)
- PPP1CC (protein phosphatase 1 catalytic subunit gamma)
- CASP9 (caspase 9)
- MARCKS (myristoylated alanine rich protein kinase C substrate)
- MAPK1 (mitogen-activated protein kinase 1)
- CASP3 (caspase 3)
- NOS2 (nitric oxide synthase 2)
- MAPK3 (mitogen-activated protein kinase 3)
- CD3E (CD3 epsilon subunit of T-cell receptor complex)
